# NONMMUG033995

Organism: Mus musculus
Source: miEAA, NPInter mature

microRNAs (4):
mmu-miR-138-5p, mmu-miR-299a-5p, mmu-miR-500-3p, mmu-miR-501-3p
